PERK-mediated unfolded protein response
Rattus norvegicus, Gene Ontology annotations

The series of molecular signals mediated by the endoplasmic reticulum membrane stress sensor PERK (PKR-like ER kinase). Begins with activation of PERK in response to endoplasmic reticulum (ER) stress and ends with regulation of a downstream cellular process, e.g. transcription. The main substrate of PERK is the translation initiation factor eIF2alpha. Serine-phosphorylation of eIF2alpha by PERK inactivates eIF2alpha and inhibits general protein translation. In addition, eIF2alpha phosphorylation preferentially increases the translation of selective mRNAs such as ATF4 (activating transcription factor 4), which up regulates a subset of UPR genes required to restore folding capacity.

Identifier: GO:0036499
Synonyms: endoplasmic reticulum unfolded protein response; PERK signaling; PERK branch of UPR; PKR-like ER kinase signal transduction; UPR signaling by PERK stress sensor
Parent terms: is a ER-nucleus signaling pathway; is a endoplasmic reticulum unfolded protein response; is a integrated stress response signaling
Aspect: biological process
Evidence codes: IEA electronic annotation; ISO sequence orthology; ISS sequence or structural similarity

Genes annotated directly (7):
- Qrich1 (glutamine-rich 1): involved in, IEA; ISO
- Atf4 (activating transcription factor 4): involved in, ISS; IEA; ISO
- Eif2ak3 (eukaryotic translation initiation factor 2 alpha kinase 3): involved in, IEA; ISO
- Eif2s1 (eukaryotic translation initiation factor 2 subunit alpha): involved in, ISS; IEA; ISO
- Rpap2 (RNA polymerase II associated protein 2): involved in, ISS; ISO
- Nfe2l2 (NFE2 like bZIP transcription factor 2): involved in, IEA; ISO
- Tmed2 (transmembrane p24 trafficking protein 2): acts upstream of or within, ISO
